# Weibel-Palade body

Organism: Mus musculus
Source: Gene Ontology annotations
Aspect: cellular component
Evidence codes: IDA direct assay; IEA electronic annotation; ISO sequence orthology; ISS sequence or structural similarity

A large, elongated, rod-shaped secretory granule characteristic of vascular endothelial cells that contain a number of structurally and functionally distinct proteins, of which the best characterized are von Willebrand factor (VWF) and P-selectin. Weibel-Palade bodies are formed from the trans-Golgi network in a process that depends on VWF, which is densely packed in a highly organized manner, and on coat proteins that remain associated with the granules. Upon cell stimulation, regulated exocytosis releases the contained proteins to the cell surface, where they act in the recruitment of platelets and leukocytes and in inflammatory and vasoactive responses.

Genes annotated directly (7):
- Apold1 (apolipoprotein L domain containing 1): located in, IEA; ISO
- Cracr2a (calcium release activated channel regulator 2A): located in, ISO; ISS
- Ece1 (endothelin converting enzyme 1): located in, IEA; ISO
- Edn1 (endothelin 1): located in, ISO; IEA
- Rab27a (RAB27A, member RAS oncogene family): located in, ISO; IEA
- Unc13d (unc-13 homolog D): located in, IEA; ISO
- Vwf (Von Willebrand factor): located in, IDA PMID:30573509; ISS; ISO; IEA

Identifier: GO:0033093
Parent terms: is a clathrin-coated vesicle; is a secretory granule
